# regulation of cell adhesion

Organism: Homo sapiens
Source: Harmonizome dataset GO Biological Process Annotations 2025
Set type: biological process
Association: gene-biological process associations from curated gene annotations
Measurement: association by literature curation

Any process that modulates the frequency, rate or extent of attachment of a cell to another cell or to the extracellular matrix. (Gene Ontology, GO_0030155)

Genes (143):
PTK2 EPHA7 EFNA1 IBSP ZDHHC2 ADAMDEC1 PRKX TNR RSU1 PPP3CA CCR7 NUAK1 PLAU TNFRSF18 TPM1 CYTIP C2CD4B DEFB118 MDK PLXNB2 DUSP12 NRG1 ITGAV FUT2 P4HB
PODXL TNFSF18 SEMA4D PDE3B MIA3 EPHB2 CXCL12 SIPA1 CXCR3 IL12A TFE3 KNG1 PPP1R12A ZFHX3 LAMA2 MINK1 TNN EPHB3 RND1 TNXB ADAM22 FES CELSR2 TNNC1 ROCK2
CCL5 DACT2 SEMA5A PRSS2 PRKCA LPXN STX3 PTK2B PKHD1 AZU1 PLAUR PRKD2 IL12B LAMC1 SLC48A1 EPHA4 EPHA8 PPP1R9B EPHA2 ATM CHRD C1QBP NID1 PPP1CB ADAM8
FBLN1 YTHDF2 FUT1 ATXN3 ACVRL1 RET ABL1 TESC RIPOR2 PKP3 TMEM102 GPR4 ARHGDIG LAMA1 PIK3CG SPAM1 CXCL8 RAC2 CBLL1 EFNA5 KIF14 EPB41L4B LYN PTPRJ CBLL2
TGM2 TNF ABL2 DSCAM SYNGAP1 DUSP28 IL18 ERBB2 LAMB1 PLXND1 SRC C2CD4A TGFBI CYTH1 ADAM10 PKP2 ITGB1BP1 RHOD STX4 PLXNC1 MYADM VEGFA ERBB3 DSG2 SAA2
PLXNB1 VTN FUT7 CXCR4 PKP4 FRMD5 CD24 PLXNB3 ADGRG1 PTPN11 CDH13 LMNB2 ROCK1 REXO2 CD164 ENG DLL1 ANGPT1

Link: http://amigo.geneontology.org/amigo/term/GO:0030155
